Organism: Homo sapiens
Source: Enrichr library MAGMA Drugs and Diseases
Set type: genes mapped to variants associated with a trait
Resource: https://github.com/nybell/drugsets/tree/main/DATA/GENESETS

Genes (14):
- CYP19A1 (cytochrome P450 family 19 subfamily A member 1)
- ABCB1 (ATP binding cassette subfamily B member 1)
- TNFSF11 (TNF superfamily member 11)
- IGF2 (insulin like growth factor 2)
- UGT1A4 (UDP glucuronosyltransferase family 1 member A4)
- TUBB1 (tubulin beta 1 class VI)
- CYP1B1 (cytochrome P450 family 1 subfamily B member 1)
- MAP4K4 (mitogen-activated protein kinase kinase kinase kinase 4)
- ESR1 (estrogen receptor 1)
- TNFRSF11B (TNF receptor superfamily member 11b)
- PGR (progesterone receptor)
- ESR2 (estrogen receptor 2)
- KMT2C (lysine methyltransferase 2C)
- ERBB2 (erb-b2 receptor tyrosine kinase 2)

Set: Anastrozole
